microRNA: mmu-miR-200b-3p
Species: Mus musculus
Database: DIANA-TarBase v9

Targets supported by HITS-CLIP (359):
Atp1b1, Mycn, Slco4a1, Pafah1b1, Optn, Iqsec2, Hltf, Qki, Tbc1d2b, Siglec1, Zwint, Klf6, Atp6v1a, Srsf1, Ash1l, Canx, Vwa5a, Ylpm1, Dot1l, Rnf38, Rhot1, Clic4, Foxn2, Hmgcs2, Uba3,
Dyrk2, Terf1, Pgrmc1, Ppp1r18, Sec24a, Tom1l1, Gcnt1, Ssrp1, Tcf4, Rnf139, Mbnl1, Psme4, Gigyf2, Ap2b1, Bbs10, Plekhg3, Fbxo30, Ocln, Hnrnpm, Zbtb10, Gigyf1, Lratd1, Atp2a2, Stk38, mt-Nd5,
Ankmy2, Sppl3, Plagl2, Gpnmb, Usf3, Ank3, Cct4, Abcb4, Actr2, Opa1, Atp11c, Synj1, Pten, Abhd17b, Cav2, Tet2, N4bp2, Mdm4, Tmem164, Tnrc6a, Klf3, Cyrib, Zdhhc13, Mex3d, Tnpo1,
Slc40a1, Cdk17, Ttc36, Txndc12, Aftph, Snx9, Zmym4, Chd1, Irf2bp2, Ube2j1, Heatr5a, Bptf, Fnip1, Washc5, Mga, Creb5, Helb, Ddx3x, Runx1, Gnaq, Ift20, Emilin2, Zyg11b, Pik3r1, Eef1b2,
Pum2, Ndufb9, 2900026A02Rik, Rev3l, Spast, Cnep1r1, Fam219a, Nsdhl, Rnft1, Ppp2r5c, Slc1a2, Ecpas, Foxo3, Fn1, Iqgap2, Abcg2, Nrde2, Akap9, Ddx3y, Ier5, Sidt2, Atg16l1, Slc31a1, Sec23a, Slc38a3,
Apof, Cpeb4, Mgat2, Lgals8, Igfbp1, Rmnd5a, Csf1r, Sema6d, Spred1, Rap1b, Fam107b, Asap1, Smarcad1, Syvn1, Flt4, Cers6, Zfc3h1, Kmt2d, Sc5d, Srsf2, D5Ertd579e, Eif3a, Celf1, Rab21, Chchd3,
Ehhadh, Npc1, Epc2, Clec1b, Otud1, Cp, Stard7, Tbk1, Ptprg, Atp1a1, Gm49339, Rab8b, Trp53inp1, Lman1, Fhip1a, Map4k3, Osbpl11, Ahctf1, Stx12, Frmd4a, Cpeb2, Iqgap1, Trpm7, Nr1d2, Fxr2,
Gskip, Pik3ca, Usp6nl, Gys2, Pcf11, Rnf169, Pxn, Ephx2, Hipk3, Capza2, Pogz, Zbtb18, Hmg20a, Zfp54, Itch, Rnf13, Nars1, Fbxo34, Rap2c, Papola, Psd3, Dusp8, Med1, Cebpz, Sipa1l1,
Mycbp2, Smim15, Proc, Cbl, Ago2, Gclc, Srbd1, Vtn, Il6ra, Sh3bgrl, Dcun1d3, Herc1, Zfp292, Rapgef2, Hmgcs1, Sox5, Dmxl1, Nsd2, Dpy19l1, Btg2, Ppip5k1, Wapl, Elmo1, Maf, Zmym2,
Mtpap, Dlg1, Cebpd, Sema6a, Otud4, Fam168b, Setd2, Ralbp1, Hc, Bod1l, Cdc37l1, Gmfb, Appbp2, Arhgap26, Clec4e, Secisbp2l, Lrrc8c, Zfp217, Phlpp1, Ppp1r9b, Camsap2, Iars1, Heatr3, Zyx, Wnk1,
Chd9, Gpam, Stradb, Dennd1b, Ubc, Tmem167, Bhlhe41, Vps13d, Wdr82, Zbtb34, Rbm25, Anapc7, Pwwp2a, Tmed9, Cpd, Sgpp1, Csnk1a1, Birc6, Ppp1r15b, Rbms1, Naa15, Arid4b, Snx13, Cdc42bpa, Abcb7,
Nsd1, Atp5mc3, Zc3h7a, Adam10, Nrp1, Clip1, Mrtfb, Galnt7, BC005537, Hp1bp3, Ptgr2, Ubr5, Cux1, Wbp1l, Naa60, Aacs, Zbed6, Serbp1, Crot, Phf12, Ube2w, Sdc2, Dync1li1, Trps1, Sh3glb1,
Spred2, Brd1, Ubqln1, Sptbn1, Mier3, Ankrd44, Cwc15, Lpin2, Wsb1, Eed, Tmx4, Nek9, Arl5a, Pdzd8, Cps1, Smad5, Paqr9, Slc38a4, Hipk1, C9orf72, Msn, Zc3h4, Mpeg1, Jmjd1c, Cltc,
Wdfy3, R3hdm1, Agrn, Xiap, Lrp1, Ets2, Aox3, Ogt, Inpp4a, Hibadh, C5ar1, Mre11a, Tfrc, Sik1, Nav1, Ensa, Rtn4, Desi2, Ppp2ca, Eloa, Scamp5, Slc20a1, Usp25, Dsc2, Hnrnpd,
Mtss1, Lamp2, Psap, Adk, Klf4, Extl3, Slf2, Mocs2, Zfp871

Targets supported by HITS-CLIP, Luciferase Reporter Assay, qPCR (1):
- Zeb2 (zinc finger E-box binding homeobox 2)

Targets supported by Luciferase Reporter Assay, qPCR (1):
- Zeb1 (zinc finger E-box binding homeobox 1)

Targets supported by Western Blot (1):
- Tgfb1 (transforming growth factor, beta 1)
